microRNA set: Psat1
Species: Mus musculus
Database: miEAA, miRTarBase mature

microRNAs (4):
- mmu-miR-450b-3p
- mmu-miR-1953
- mmu-miR-34b-5p
- mmu-miR-3100-5p
